Kernicterus
Homo sapiens, Enrichr library Rare Diseases AutoRIF Gene Lists

Set type: genes associated with a disease
Resource: https://amp.pharm.mssm.edu/geneshot/

Genes (107):
ACD TCF3 CASP3 GAN SLC4A1AP HBA1 SKI COIL HEBP1 CA2 UBC PGP PNKD IKBKB LCN2 ALB DNAJB1 CHAT G6PD AFP MAP2K1 S100B GJB2 EMP3 UGT2A1
OLAH PIP FOS DDIT3 ANG PTGS2 KLF1 CD34 C2 ME1 OLIG2 ABCB1 TAT PAM CFB TG KIT MAPK14 EPB42 GALT ABR UGT1A1 NCOR1 OLIG1 HP
KIF23 POLK HFE PKLR MBP NFE2L2 CLDN5 SPTA1 ABO RAN KY STRADA GFAP CD4 CA1 BAD CYP2A6 BOLL GRP MAP2K2 POMC CALB1 ABCC1 EPB41 PARK7
RHO CYP1A1 EPO STS ANK1 TLR2 CFP BCR ADM CYP1A2 AGA TRAF1 SACS OTC GAL TNF POLE AIF1 RHD HMOX1 BORA ATF3 EIF3E SPTB LAT
CGA NQO1 KIF11 SLC4A1 RAC1 GALE AHSP
